Organism: Homo sapiens
Source: Probes & Drugs

Targets (10):
- AR (androgen receptor): biochemical pActivity 5.15
- CNR1 (cannabinoid receptor 1): biochemical pActivity 4.6
- ESR1 (estrogen receptor 1): agonist; biochemical pActivity 6.87; cellular pActivity 8.02; drug target
- LMNA (lamin A/C): biochemical pActivity 5.9
- NR3C1 (nuclear receptor subfamily 3 group C member 1): biochemical pActivity 6.29
- PGR (progesterone receptor): biochemical pActivity 7.02
- RORC (RAR related orphan receptor C): biochemical pActivity 5.15
- SLC6A2 (solute carrier family 6 member 2): biochemical pActivity 4.96; cellular pActivity 5.86
- SLC6A3 (solute carrier family 6 member 3): biochemical pActivity 4.7
- SLC6A4 (solute carrier family 6 member 4): biochemical pActivity 6.0; cellular pActivity 7.52

Compound: MESTRANOL
